microRNA set: SCARF1
Species: Homo sapiens
Database: miEAA, miRTarBase mature

microRNAs (46):
- hsa-miR-4478
- hsa-miR-4516
- hsa-miR-766-3p
- hsa-miR-6746-5p
- hsa-miR-548q
- hsa-miR-1827
- hsa-miR-485-5p
- hsa-miR-6884-5p
- hsa-miR-455-3p
- hsa-miR-6770-5p
- hsa-miR-545-3p
- hsa-miR-4662a-5p
- hsa-miR-6511a-5p
- hsa-miR-508-5p
- hsa-miR-1247-3p
- hsa-miR-3612
- hsa-miR-4282
- hsa-miR-1268a
- hsa-miR-7703
- hsa-miR-6808-5p
- hsa-miR-7160-5p
- hsa-miR-650
- hsa-miR-6849-3p
- hsa-miR-361-5p
- hsa-miR-1268b
- hsa-miR-4768-3p
- hsa-miR-4327
- hsa-miR-5703
- hsa-miR-4434
- hsa-miR-6516-5p
- hsa-miR-4649-3p
- hsa-miR-6499-3p
- hsa-miR-665
- hsa-miR-374a-3p
- hsa-miR-3154
- hsa-miR-6512-3p
- hsa-miR-6893-5p
- hsa-miR-6771-5p
- hsa-miR-4793-3p
- hsa-miR-3617-3p
- hsa-miR-4537
- hsa-miR-3929
- hsa-miR-1910-3p
- hsa-miR-6720-5p
- hsa-miR-4722-5p
- hsa-miR-940
